microRNA set: NONHSAG035613
Species: Homo sapiens
Database: miEAA, NPInter precursor

microRNAs (1):
hsa-mir-411
